Organism: Homo sapiens
Source: TFLink, small-scale evidence

Targets (1):
- VEGFA (vascular endothelial growth factor A): inferred by curator [TRRUST]; PMID 19801654, 29087512

Transcription factor: ZFP36L1 (ZFP36 like 1 zinc finger CCCH-type)
